Relations of Homo sapiens PHAF1 in MSigDB transcription factor motif sets, through Pathway Commons

PHAF1 has its expression controlled by AHR; FOXA1; FOXF2; FOXO4; NRF1.